GOMF_MONOOXYGENASE_ACTIVITY
Homo sapiens, MSigDB 2026.2.Hs, GO molecular function

monooxygenase activity

Exact source: GO:0004497

Members (106):
- CYP3A5 (cytochrome P450 family 3 subfamily A member 5)
- COQ6 (coenzyme Q6, monooxygenase)
- MOXD2P (monooxygenase DBH like 2, pseudogene)
- OSGIN1 (oxidative stress induced growth inhibitor 1)
- CYP27B1 (cytochrome P450 family 27 subfamily B member 1)
- CYP2J2 (cytochrome P450 family 2 subfamily J member 2)
- CYP4V2 (cytochrome P450 family 4 subfamily V member 2)
- FMO2 (flavin containing dimethylaniline monoxygenase 2)
- TBXAS1 (thromboxane A synthase 1)
- FMO3 (flavin containing dimethylaniline monoxygenase 3)
- CYP4F12 (cytochrome P450 family 4 subfamily F member 12)
- CYP26C1 (cytochrome P450 family 26 subfamily C member 1)
- FAXDC2 (fatty acid hydroxylase domain containing 2)
- CYP2D6 (cytochrome P450 family 2 subfamily D member 6 (gene/pseudogene))
- CYP4F11 (cytochrome P450 family 4 subfamily F member 11)
- AKR1D1 (aldo-keto reductase family 1 member D1)
- TYRP1 (tyrosinase related protein 1)
- CYP21A2 (cytochrome P450 family 21 subfamily A member 2)
- CYP4Z2P (cytochrome P450 family 4 subfamily Z member 2, pseudogene)
- CYP11B1 (cytochrome P450 family 11 subfamily B member 1)
- MICAL3 (microtubule associated monooxygenase, calponin and LIM domain containing 3)
- PCBD1 (pterin-4 alpha-carbinolamine dehydratase 1)
- DEGS2 (delta 4-desaturase, sphingolipid 2)
- KMO (kynurenine 3-monooxygenase)
- CYP2C9 (cytochrome P450 family 2 subfamily C member 9)
- CYP2C8 (cytochrome P450 family 2 subfamily C member 8)
- CYP4F22 (cytochrome P450 family 4 subfamily F member 22)
- AKR1C3 (aldo-keto reductase family 1 member C3)
- CYP27C1 (cytochrome P450 family 27 subfamily C member 1)
- NOS2 (nitric oxide synthase 2)
- CYP26A1 (cytochrome P450 family 26 subfamily A member 1)
- TPH1 (tryptophan hydroxylase 1)
- PTGIS (prostaglandin I2 synthase)
- CYP17A1 (cytochrome P450 family 17 subfamily A member 1)
- CYP8B1 (cytochrome P450 family 8 subfamily B member 1)
- CH25H (cholesterol 25-hydroxylase)
- CYP2R1 (cytochrome P450 family 2 subfamily R member 1)
- AKR1C2 (aldo-keto reductase family 1 member C2)
- CYP26B1 (cytochrome P450 family 26 subfamily B member 1)
- CYP1B1 (cytochrome P450 family 1 subfamily B member 1)
- AKR1C1 (aldo-keto reductase family 1 member C1)
- HMOX1 (heme oxygenase 1)
- CYP11B2 (cytochrome P450 family 11 subfamily B member 2)
- FA2H (fatty acid 2-hydroxylase)
- CYP4A11 (cytochrome P450 family 4 subfamily A member 11)
- CYP3A43 (cytochrome P450 family 3 subfamily A member 43)
- CYP2E1 (cytochrome P450 family 2 subfamily E member 1)
- HMOX2 (heme oxygenase 2)
- CYP1A2 (cytochrome P450 family 1 subfamily A member 2)
- CYP2W1 (cytochrome P450 family 2 subfamily W member 1)
- NOS3 (nitric oxide synthase 3)
- CYP2A13 (cytochrome P450 family 2 subfamily A member 13)
- CMAHP (cytidine monophospho-N-acetylneuraminic acid hydroxylase, pseudogene)
- CYP51A1 (cytochrome P450 family 51 subfamily A member 1)
- FMO5 (flavin containing dimethylaniline monoxygenase 5)
- FMO1 (flavin containing dimethylaniline monoxygenase 1)
- CYP4X1 (cytochrome P450 family 4 subfamily X member 1)
- CYP2D7 (cytochrome P450 family 2 subfamily D member 7 (gene/pseudogene))
- COQ7 (coenzyme Q7, hydroxylase)
- NLRP11 (NLR family pyrin domain containing 11)
- CYP4F8 (cytochrome P450 family 4 subfamily F member 8)
- SQLE (squalene epoxidase)
- CYP4F3 (cytochrome P450 family 4 subfamily F member 3)
- DOHH (deoxyhypusine hydroxylase)
- CYP4F2 (cytochrome P450 family 4 subfamily F member 2)
- CYP2A6 (cytochrome P450 family 2 subfamily A member 6)
- PAM (peptidylglycine alpha-amidating monooxygenase)
- CYP3A4 (cytochrome P450 family 3 subfamily A member 4)
- CYP2S1 (cytochrome P450 family 2 subfamily S member 1)
- AGMO (alkylglycerol monooxygenase)
- CYP4Z1 (cytochrome P450 family 4 subfamily Z member 1)
- CYP2G1P (cytochrome P450 family 2 subfamily G member 1, pseudogene)
- JMJD7 (jumonji domain containing 7)
- CYP2C19 (cytochrome P450 family 2 subfamily C member 19)
- TH (tyrosine hydroxylase)
- MICAL2 (microtubule associated monooxygenase, calponin and LIM domain containing 2)
- PAH (phenylalanine hydroxylase)
- CYP7B1 (cytochrome P450 family 7 subfamily B member 1)
- CYP1A1 (cytochrome P450 family 1 subfamily A member 1)
- CYP2U1 (cytochrome P450 family 2 subfamily U member 1)
- CYP46A1 (cytochrome P450 family 46 subfamily A member 1)
- CYP11A1 (cytochrome P450 family 11 subfamily A member 1)
- DBH (dopamine beta-hydroxylase)
- MSMO1 (methylsterol monooxygenase 1)
- FOXRED2 (FAD dependent oxidoreductase domain containing 2)
- CYP2B6 (cytochrome P450 family 2 subfamily B member 6)
- CYP20A1 (cytochrome P450 family 20 subfamily A member 1)
- CYP39A1 (cytochrome P450 family 39 subfamily A member 1)
- CYP19A1 (cytochrome P450 family 19 subfamily A member 1)
- CYP2F1 (cytochrome P450 family 2 subfamily F member 1)
- CYP2C18 (cytochrome P450 family 2 subfamily C member 18)
- CYP4B1 (cytochrome P450 family 4 subfamily B member 1)
- CYP7A1 (cytochrome P450 family 7 subfamily A member 1)
- MICAL1 (microtubule associated monooxygenase, calponin and LIM domain containing 1)
- CYP3A7 (cytochrome P450 family 3 subfamily A member 7)
- MIOX (myo-inositol oxygenase)
- CYP4A22 (cytochrome P450 family 4 subfamily A member 22)
- MOXD1 (monooxygenase DBH like 1)
- TPH2 (tryptophan hydroxylase 2)
- AKR1C4 (aldo-keto reductase family 1 member C4)
- FMO4 (flavin containing dimethylaniline monoxygenase 4)
- CYP27A1 (cytochrome P450 family 27 subfamily A member 1)
- NOS1 (nitric oxide synthase 1)
- TYR (tyrosinase)
- CYP24A1 (cytochrome P450 family 24 subfamily A member 1)
- CYP2A7 (cytochrome P450 family 2 subfamily A member 7)
